Set: ligand-gated ion channel activity (GO:0015276)
Species: Danio rerio
Database: FishEnrichr library GO Molecular Function 2018
Set type: genes annotated to a Gene Ontology molecular function

Genes (72):
chrnd LOC100330554 si:ch211-256e16 chrna5 gabrb4 chrna4b gabrz trpa1a glra3 si:ch211-39a7 chrna9a gabrg1 gabrr1 gabra2a LOC101882451 p2rx3a trpa1b gabra3 chrnb4 glra4b p2rx1 gabrr2b tsen54 p2rx2 chrnb3a
chrna10a gabra5 chrna1 gabrb3 rltgr gabrg2 p2rx7 gabra6b p2rx4a gabrr2a gabra1 gabrb1 chrna2b chrne LOC562831 chrnb1l gabrd gabra4 chrna6 gabrp glrbb chrnb5a chrna7a chrna2a gabrb2a
glra1 LOC798522 p2rx5 chrnb5b glra4a gabrr3a si:ch73-380n15 chrnb1 htr3b kcnh3 glrba p2rx3b htr3a chrng gabra6a p2rx8 glra2 p2rx4b chrnb2 nnr chrnb3b chrna3
